GO term: monoatomic anion transport
Species: Saccharomyces cerevisiae S288C
Database: Gene Ontology annotations
Description: The directed movement of a monoatomic anion, into, out of or within a cell, or between cells, by means of some agent such as a transporter or pore. Monatomic anions (also called simple anions) are negatively charged ions consisting of exactly one atom.
Identifier: GO:0006820
Parent terms: is a monoatomic ion transport
Child terms with annotated genes: chloride transport (6); monoatomic anion transmembrane transport (9)
Aspect: biological process
Evidence codes: IEA electronic annotation; IMP mutant phenotype

Genes annotated directly (2):
- BOR1 (Bor1p): involved in, IEA
- POR1 (porin POR1): acts upstream of or within, IMP PMID:30738704

Further genes annotated to more specific terms (9):
FEX1 FEX2 GEF1 POR2 SUL1 SUL2 VHC1 YCR023C YHL008C
